Organism: Homo sapiens
Source: ChEA3 tissue library, circulatory
Content: genes co-expressed with the factor in samples of this tissue

Co-expressed genes (300):
HES1, MTCO2P2, FTLP2, CD83, NFKBIA, LY86, HCAR3, FTLP5, CA2, RP11-251G23.2, ATP5PF, CCL3L3, APOC1, SPP1, NACA3P, FCER1G, TIMM8BP2, GADD45B, RP11-368J21.3, HSPE1P3, HIGD1B, ARC, FTLP8, BCL2A1, RP11-294J22.5,
UNCX, TYROBP, TXNP3, CCL3, HMGB1P21, HLA-DRB7, RP11-686D22.10, CD300LF, RP11-361A23.2, KLF10, AC109638.1, FOLR2, CCL3L1, TRAV6, FTLP3, DNAJB1, KRTAP3-2, TM4SF19-DYNLT2B, HSPE1P1, RP11-758G22.1, FTL, MTCYBP4, SNX10, CXCL2, HSPE1P4,
CCL18, AK6, C1orf54, NRBF2P3, DPYS, ZNHIT1P1, EAF2, MOGAT1, HES5, IGFLR1, RPS7P3, MAP3K8, MRPS36P1, CCL20, RP11-692N5.2, SLC4A10, PLA2G7, CH17-8C20.5, MTND1P23, NCF4, MMP9, IGSF6, TXN, TRGC2, ZNF177,
CCRL2, CCDC152, CXCL3, FOS, GCHFR, SLAMF7, G0S2, MAP1LC3B2, XCL2, RP11-471J7.1, CD80, HSPA1A, NR4A2, NDUFC2-KCTD14, CLLU1-AS1, GNLY, CSTB, GMFG, CCL4, HSPA6, RPS23P8, RP11-12A2.1, IGHVII-30-43, PSMC1P5, HEY1,
VMO1, OSM, HMGB1P3, MMP12, RBX1, DLX5, CALHM6, ZFAND2A, RP3-369A17.6, ID2, C1QA, KMO, CHURC1-FNTB, HLA-DRB3, ATP5MK, FTLP15, HLA-DMA, MS4A4A, SRP14, KLRB1, ICAM4, APOE, TRBC1, TMEM26, CAGE1,
CDH16, LY96, DNAJC19P9, RP11-817O13.1, AC006978.6, CCR5, NDUFB2, AIF1, RP11-452N17.1, ELOC, THEMIS, PLEK, RP11-807C20.2, VPS29, LRRC69, RPS27P27, RPL36AL, HLA-DRB1, LAMTOR5, RP11-134E15.2, ARMCX7P, CD300LB, CTD-3148I10.9, VAMP8, HCAR2,
AURKC, EIF4A3, POMP, UBBP4, TRAC, CHCHD2P4, TM4SF19, SDS, TREM2, KRT17, SMIM26, FAM177A1P1, TRBV20-1, RPL5P34, HLA-DRB5, UQCR10, CEP19, NDUFB6, MTCO1P40, WTAP, TRAPPC2B, RSRC2, FTLP1, NOP10, MICOS10,
NMB, CTC-554D6.1, PSME2, TMIGD3, COX17, OSER1, CD3D, CCNHP1, AQP9, TRGC1, FTLP14, CTD-2062F14.2, SERF1A, RP11-65B23.3, TZMP1, RP4-758J24.4, RP11-419L20.2, CD8A, TMEM70, RP4-765C7.2, CTSS, PILRA, ELOCP21, SPHAR, MMP7,
SLC22A1, UTS2, SEC63P1, MFSD2A, LCK, AKR1D1, NDUFC1, TIMCCP1, FAM170B, CKS2, IBSP, MED30, TRAT1, BIRC3, RPL21P38, ECRG4, RP11-496I2.4, SERF2, ZNF706, ZCCHC10, TTC32, UQCR11, OTOA, MRPS18C, FTLP17,
RPL7P50, RP11-404F10.6, ATP5F1EP2, TNF, ANKRD49, SS18L2, ATP5MG, LEKR1, CTD-2510F5.6, RP11-561B11.1, RP11-74C1.2, CARD16, SLAMF1, RP11-34P1.2, RGS17P1, RP11-745O10.4, TRDC, RPL7P51, CLVS1, PRR13P7, CLDND1, HLA-DPB1, COX7A1, CCDC110, GCNA,
NDUFB4P11, NGDN, CTBP2P1, LAMTOR5P1, ATP6V1G1, RP11-40C6.2, IFI30, RP4-591B8.2, RWDD4P2, UQCRQ, CCL4L2, DNAI2, TNFSF14, RP3-486I3.4, RPP21, RPL21P12, RPLP1P11, ZFP91-CNTF, PLAUR, RPL23AP93, IFITM2, RPS2P1, RP4-756H11.5, MRPL36, CSF2,
RP11-422P24.9, TMEM176B, AP000580.1, MREG, CTB-63M22.1, COX6A1, DDX43, ZNF267, SVBP, RP11-456P18.2, RP3-477M7.6, TRAV4, TMEM35B, CHMP1B, RP11-794C22.2, POLR1H, IL2RG, CHIT1, ABCB5, SNRPGP14, AMD1P2, RP11-30B1.1, DUSP2, AC092933.4, NDUFB8

Transcription factor: CAMTA1 (calmodulin binding transcription activator 1)
